positive regulation of G protein-coupled receptor signaling pathway (GO:0045745)
Drosophila melanogaster, FlyEnrichr library GO Biological Process GeneRIF

Set type: genes linked to the term through PubMed papers that mention both

Genes (12):
Abl, aPKC, ci, CkIIalpha, CkIIbeta, cos, dsh, fz, hh, Ilp8, Lgr3, smo
